positive regulation of macrophage fusion
Bos taurus, Gene Ontology annotations

Any process that activates or increases the frequency, rate or extent of macrophage fusion.

Identifier: GO:0034241
Parent terms: is a regulation of macrophage fusion; is a positive regulation of syncytium formation by plasma membrane fusion
Regulates: positively regulates macrophage fusion
Aspect: biological process
Evidence codes: IBA biological aspect of ancestor; IEA electronic annotation

Genes annotated directly (2):
- DCSTAMP (dendrocyte expressed seven transmembrane protein): involved in, IEA
- TYROBP (transmembrane immune signaling adaptor TYROBP): involved in, IBA; IEA
